Set: histone H3-K9 acetylation (GO:0043970)
Species: Drosophila melanogaster
Database: FlyEnrichr library GO Biological Process GeneRIF Predicted zscore
Set type: genes predicted for the term from their co-expression with genes already linked to it

Genes (43):
Pkn, me31B, CarT, MED24, Hip14, trpl, aPKC, Hsf, Pph13, Traf6, grp, Lrrk, gl, CG3632, stops, Mob2, Culd, wnd, eys, trp, Sik2, grau, Ipk1, DAAM, gus,
Cbl, Sin1, Tnks, esc, Mad, norpA, g, gcl, put, Pcf11, CD98hc, Ank2, wrd, S6KL, Ptp61F, Fbxl4, Hcs, app
